GO term: response to wounding
Species: Aspergillus nidulans FGSC A4
Database: Gene Ontology annotations
Description: Any process that results in a change in state or activity of a cell or an organism (in terms of movement, secretion, enzyme production, gene expression, etc.) as a result of a stimulus indicating damage to the organism.
Identifier: GO:0009611
Synonyms: physiological response to wounding
Parent terms: is a response to stress
Aspect: biological process
Evidence codes: IBA biological aspect of ancestor

Genes annotated directly (1):
- ANIA_10735 (uncharacterized protein): involved in, IBA
